E2F1 (E2F transcription factor 1)
Homo sapiens, DoRothEA

Confidence scale: A (highest, curated) to E (lowest, predicted from motifs or co-expression)

Confidence A, negative mode of regulation (13):
AR, DIRAS3, FHIT, HSPA5, IRF3, MDM2, PNRC2, SERPINE1, SP3, TERT, VEGFA, WWOX, ZNF350

Confidence A, positive mode of regulation (311):
EGFR, MEMO1, ZNF616, PEG3, PIK3R5, ASF1B, BIRC5, RASGRP1, RAD18, PPARG, KIF2C, MYBL2, PRIM2, COQ2, YME1L1, GRIK5, ITGAL, CDKN2A, IFT80, SPOCK1, CD72, CCND1, MXI1, ASCC2, GNL3,
EGF, SIAH1, H19, AARS1, SLX4, TAF5L, DRAM1, BNIP3, THOC5, OCA2, RBM38, SLC6A19, CCDC7, AMPD3, SLC14A2, TOP1, MT1G, SLC35G1, ADH6, CBS, TSNARE1, DTL, GALC, MAP3K5, MCMDC2,
FBXO5, ECT2, GINS3, DIRAS2, CD2AP, ZNF292, CNIH4, MCM8, BRCA1, TOR1B, MAP2K6, PLK1, KCNK10, CDCA4, DGKI, ETV4, CBX5, KIF24, TP53BP2, CSRNP3, MAP1LC3A, MCM6, B4GALT1, JPH2, UHRF1,
HOXB9, ERCC1, LINGO1, CTNND2, PLK4, VMP1, VCP, PLEKHB1, ENPEP, H2BC11, ULK1, XRCC1, DPF2, FOXA2, BRD2, NTNG2, SEZ6L2, SYNE2, H2AC17, IL1B, TK1, PCBD2, IER3, MPPED2, E2F3,
ZMYM2, PCNA, CCNE2, SCN8A, MUC4, MCM10, IL12RB1, DAPK2, TNFSF11, PDK4, PLAUR, RAB40C, HIC1, HERPUD1, APAF1, BDH1, CCNE1, MIPEP, TMBIM1, LYPLAL1, THBS1, CLDN23, TGFB2, TXNDC15, CUL5,
STX11, POLR3A, YBX3, HFE, SMARCA5, SKP2, RACGAP1, RXRG, HIVEP1, RRM2, FGFR1, CDK1, ST13, MAP1LC3B, KCNJ2, TRIT1, MYH10, SUCLG1, HELLS, PTPRO, TP53, MCM5, CTSV, MCPH1, CDCA7,
CLDN5, MAPK1, HBA2, FLT1, CUX1, AURKA, ARHGEF17, GPR158, ALOX5AP, POU2AF1, NDUFAB1, PPP1R13B, FH, PRKDC, MPST, CLASP2, CDH20, PALD1, FOXM1, RRP1B, RELA, SAFB, HSPD1, SP110, FAM184A,
SNTB2, MEIS1, TRPM2, RASGEF1B, LMO1, ATAD2, DYNC1I2, BBC3, RNF128, TRERF1, KRT75, POLA1, PIGU, MYC, TMCO5A, RRM1, CASP7, TBC1D16, POLE2, RFC2, BHLHE40, JUN, ZNF654, RB1, TP73,
H4C8, EYA2, UBP1, POLA2, BLVRA, IQCK, MRAS, ARMC8, CDKN2C, ANKRD16, OSR1, PCSK6, DCC, ISYNA1, CCND3, FANCA, SEPHS1, GATA3, DCLRE1C, CDKN1C, MAP3K14, HAT1, TOP2A, KCNJ16, MCM7,
RAD51, CDH5, HMGA1, ABCA1, RASSF8, MAPK8, PDXK, DHFR, UTRN, GMNN, E2F6, NPAT, NOL9, UBN1, KDM4C, POLD1, WDR25, NELL2, CDC6, NDUFAF6, CDT1, EIF3A, ATM, AXIN2, SLC35F3,
KIR3DL1, PPP2R2D, KDR, CTNNBIP1, TMEM132A, BMP4, CASR, DBF4, ARL10, DDIT4, AK3, MYCN, STAM, MEFV, FANCD2, PHLDB1, CDC45, CDC25A, ACTR2, SCARF1, ACSL1, ZEB1, CDAN1, CELF1, MCM9,
CDKN1A, FBXO43, MT1X, SOCS2, RALGDS, PAX2, ERCC8, KIF23, SSTR1, TYMS, PDPN, CHKA, KLF10, TMEM47, RTN4, ATG10, BIN1, BMI1, IRF4, MIR202, VPS35L, BCL2, WRAP73, NEK4, DUSP4,
KCNG4, PLEKHF2, CCNA2, DNMT1, NDC1, NCOA3, COX15, MYB, PRDM1, NLRP5, DUSP1
